Spastic Ataxia
Homo sapiens, Harmonizome dataset DisGeNET Gene-Disease Associations

Link: https://www.disgenet.org/browser/0/1/0/C1849140
Set type: disease
Association: gene-disease associations curated from genetic association studies
Measurement: genetic association by data aggregation from genome-wide association and other genetic association studies

Genes (47):
- AAAS (aladin WD repeat nucleoporin)
- AFG3L2 (AFG3 like matrix AAA peptidase subunit 2)
- ANKFY1 (ankyrin repeat and FYVE domain containing 1)
- APP (amyloid beta precursor protein)
- APTX (aprataxin)
- CACNA1G (calcium voltage-gated channel subunit alpha1 G)
- CAPN1 (calpain 1)
- COQ8A (coenzyme Q8A)
- CRMP1 (collapsin response mediator protein 1)
- DAPK2 (death associated protein kinase 2)
- DARS2 (aspartyl-tRNA synthetase 2, mitochondrial)
- DCPS (decapping enzyme, scavenger)
- DDHD2 (DDHD domain containing 2)
- DENR (density regulated re-initiation and release factor)
- DNM1L (dynamin 1L)
- FXN (frataxin)
- GBA2 (glucosylceramidase beta 2)
- GLRX5 (glutaredoxin 5)
- KIF1C (kinesin family member 1C)
- LAMP2 (lysosome associated membrane protein 2)
- MARS2 (methionyl-tRNA synthetase 2, mitochondrial)
- MMADHC (metabolism of cobalamin associated D)
- MTPAP (mitochondrial poly(A) polymerase)
- NKX6-2 (NK6 homeobox 2)
- P4HB (prolyl 4-hydroxylase subunit beta)
- PACC1 (proton activated chloride channel 1)
- PDXP (pyridoxal phosphatase)
- PLP1 (proteolipid protein 1)
- POLG (DNA polymerase gamma, catalytic subunit)
- POLR3A (RNA polymerase III subunit A)
- PRDM8 (PR/SET domain 8)
- PRDX5 (peroxiredoxin 5)
- PTHLH (parathyroid hormone like hormone)
- SACS (sacsin molecular chaperone)
- SETX (senataxin)
- SGCG (sarcoglycan gamma)
- SLURP1 (secreted LY6/PLAUR domain containing 1)
- SPG7 (SPG7 matrix AAA peptidase subunit, paraplegin)
- SUN2 (Sad1 and UNC84 domain containing 2)
- TBCE (tubulin folding cofactor E)
- TRPS1 (transcriptional repressor GATA binding 1)
- TUBB2A (tubulin beta 2A class IIa)
- TUBB3 (tubulin beta 3 class III)
- TUBB6 (tubulin beta 6 class V)
- UTRN (utrophin)
- VAMP1 (vesicle associated membrane protein 1)
- VIM (vimentin)
